Organism: Gallus gallus
Source: miEAA, miRBase Seed family mature

microRNAs (1):
gga-miR-1747-3p

microRNA set: CUGAAUC
